Organism: Drosophila melanogaster
Source: Gene Ontology annotations
Aspect: biological process
Evidence codes: TAS traceable author statement

Genes annotated directly (2):
- png (pan gu): involved in, TAS PMID:34250903
- plu (plutonium): involved in, TAS PMID:34250903

GO term: negative regulation of cytoplasmic mRNA processing body assembly
Any process that decreases the rate, frequency, or extent of the aggregation, arrangement and bonding together of proteins and RNA molecules to form a cytoplasmic mRNA processing body.
Identifier: GO:0010607
Parent terms: is a regulation of cytoplasmic mRNA processing body assembly; is a negative regulation of organelle assembly
Regulates: negatively regulates P-body assembly
